LATS2 (large tumor suppressor kinase 2)
Homo sapiens, KEA3, PhosD.All library

Content: substrates predicted by PhosD

Predicted substrates (199):
ABI1, ABI2, ABL1, ABL2, AKT1, AMOT, AMOTL1, AMOTL2, APBB1, ARAF, ARHGEF16, ARHGEF6, ARHGEF7, ASAP1, ATF2, ATM, ATR, AURKA, AURKB, BAG3, BAIAP2, BAIAP2L1, BCAR1, BIN1, BMP2K,
BRAF, BTK, CAMKK1, CBL, CBLB, CD2AP, CDK1, CDK11B, CDK16, CDK17, CDK2, CDK5, CDKL5, CHEK1, CHEK2, CLK1, CLK2, CLK3, CRK, CRKL, DLG1, DOCK3, DPF2, DYRK1A, EFS,
EGFR, EGR1, EPHA3, EPHB2, ERBB2, ERBB3, ERBB4, FYB1, FYN, GRB10, GRB2, GRK5, GSK3A, GSK3B, GTF3A, HCK, HIVEP2, IGF1R, INPPL1, ITCH, JAK1, JAK2, KIF1B, KIF1C, KIF23,
KIF5A, KIF5B, KIF5C, KIFC2, KIT, KLF5, LATS1, LATS2, LRRK1, LRRK2, MAGI1, MAP2K1, MAP3K1, MAP3K2, MAP3K20, MAP3K3, MAP4K1, MAP4K5, MAPK1, MAPK3, MAPK7, MARK1, MARK2, MARK3, MIA3,
MPP1, MPP7, MST1R, MTOR, NCK1, NCKIPSD, NEDD4, NEDD4L, NEDD9, NEK8, NTRK1, PAK1, PAK2, PAK4, PALS1, PI4KB, PIK3C2A, PIK3C3, PIK3R1, PIK3R2, PIK3R4, PLCG1, PLEKHA5, PLEKHA7, PLK1,
PPP1R13B, PRKAA2, PRKCA, PRKCB, PRKCD, PRKCG, PRKCI, PRKCQ, PRKCZ, PRKD1, PRKDC, PRP4K, PRPF40A, PSTPIP1, PTPN6, RAF1, RASA1, RIN1, RIN3, ROS1, SAMSN1, SAV1, SFN, SH3BP2, SH3BP4,
SH3KBP1, SHANK3, SHB, SHC1, SHD, SHE, SNAI1, SOCS1, SOCS6, SORBS1, SORBS2, SORBS3, SP1, SPTA1, SPTAN1, SRC, SRGAP2, SRPK1, SRPK2, STK11, STK3, STK4, STXBP4, SUZ12, TBK1,
TJP1, TJP2, TP53BP2, TTN, UBASH3B, UHMK1, UTRN, VAV1, WEE1, WNK1, WWC1, WWOX, WWTR1, YAP1, YES1, YWHAB, YWHAE, YWHAG, YWHAH, YWHAQ, YWHAZ, ZAP70, ZBTB21, ZNF638
